Organism: Homo sapiens
Source: ChEA3 tissue library, lymphatic
Content: genes co-expressed with the factor in samples of this tissue

Co-expressed genes (300):
E2F6P3, VDAC1P11, BLOC1S2P1, RP11-739N20.3, RP11-72K17.2, BUB1B-PAK6, SLC8A3, KRT18P27, RP11-151G12.2, GS1-388B5.4, RP5-892G5.2, OR6R1P, RP5-879K22.1, RP11-445O16.2, AC023128.2, CDC42P5, SLC25A39P2, RP11-11A9.1, KRT18P42, RPS12P31, TRBVA, RP11-366I13.3, PRELID1P4, CYP3A7-CYP3A51P, KRT8P3,
GTF2IP14, RP11-69L16.6, PRR13P7, RARRES2P10, USP9YP20, RP11-192B18.1, USP9YP8, CICP22, CYP4F9P, MTCO3P29, RP11-11A9.2, RP11-18B3.3, NCAPGP1, KRT8P51, RP11-385D13.1, ZNF736P11Y, TAS2R16, RESP18, RP11-316E14.2, CTA-85E5.7, RP11-351E7.2, RP11-556O9.3, PRMT5P1, CYP11B1, KATNBL1P4,
RP11-476I15.5, RP11-214J9.1, CCT4P1, TAAR4P, RP11-629P16.1, RP11-312J18.3, RPL7L1P11, RP11-751L19.1, AC025750.7, TGIF2P1, YY2, CRYBA1, RP11-1007J8.1, RP1-232L22__A.1, SULT1C2P2, FKBP4P7, MTND4LP24, BEST4, ALG1L3P, CYCSP33, VDAC1P12, SETP20, XKRX, TEKT3, RPL18AP2,
OR2AF1P, YBX2P1, AC127383.1, AC007562.1, SDC4P, RPL35AP3, RP11-296O14.1, HOXB1, FAM86MP, AL049758.2, AC034198.7, PIP5K1P1, SLC9B1P2, P2RY10BP, RP11-613F22.7, IMPDH1P4, GJA1P1, AC074367.1, RP11-366M4.17, OR7H1P, RP11-47F1.1, HNRNPA1P63, SUPT20HL1, RPEP3, CLK3P2,
DND1P1, CCNB1IP1P1, RP11-582E3.5, RP11-398A8.1, BMP2KL, C16orf96, SAMD11P1, RP11-270B14.1, RP11-505K9.3, RLN3, AC006509.4, RP11-809N8.6, MTCO3P1, RP4-620E11.4, KCNC1, CTD-2323K18.2, EEF1B2P7, RP4-635A23.3, RP13-128O4.3, RP11-532L16.1, RP11-322L17.1, U51561.1, RP11-578F21.9, TSNAXIP1, ALG1L12P,
AC003005.4, CICP24, CYLC1, C22orf42, ALG1L13P, CA15P1, IGHEP1, AC073410.1, OR10A4, HNRNPA1P70, HMGN1P26, PRSS45P, KRT18P56, HERC2P10, GSTM2P1, KRT18P67, ELMO2P1, RPS3AP33, RP11-584P21.4, AC096582.8, LL22NC03-30E12.10, ACER1, RP11-753C18.8, VN1R17P, SHROOM2P1,
MTND1P36, AC005722.4, FRG2DP, RP11-192M23.1, RP11-294L11.1, SPZ1, SCRT1, RP4-796I17.5, COX7A2P1, RP11-435I10.5, SYVN1, ABHD17AP5, CAGE1, RP11-680L20.1, RPL7L1P9, HMGA1P3, NKPD1, OTOP3, STK25P1, BMP6P1, PHB1P19, HNRNPUP1, ELK2AP, PLA2G4D, RP11-82H13.2,
ARL6IP1P3, KRT8P43, CTA-221G9.10, HMGB3P4, DPPA2P1, RP11-420K14.9, CTD-2224J9.8, OR7E41P, RP13-36G14.3, YRDCP2, NIP7P3, SEPHS1P7, RP11-555K12.2, RP11-382B18.3, RP11-144O23.8, RP11-572F4.1, MTND4LP14, AC012314.19, SLC38A9, MTND2P16, NDUFA5P3, USP2, LARP4P, GAPDHP54, RP11-312B8.2,
NIFKP7, TAS2R50, RP11-278L15.7, RP4-733B9.1, AC079753.5, ADAM1B, COX20P2, RP11-697E2.12, MTCO1P51, RP11-548K12.4, SNX18P25, AC006077.4, RP11-1217F2.22, RP11-331H13.1, CH17-39B16.1, TRGV6, RP11-192H23.4, HMGB3P2, RPS7P7, NTN3, RP11-730A19.7, NDUFA3P6, RP11-126D17.1, RP11-1236K1.8, PFKL,
OR2T34, CLIP2, AC011290.5, BOD1P1, MTND1P10, C6orf52, GAPDHP61, CEND1, RP11-106J23.1, PAWRP1, PRADC1P1, PCBP2P3, DAZAP2P1, FP325331.1, MAP3K7CL, CTD-2611O12.6, TRBV29OR9-2, HMGB3P17, COPS8P2, TEX29, ZNF75BP, CFAP210, RP11-160A9.3, MTND2P7, HMGB3P9,
RP11-283C24.2, SERPINA9, MARK2P8, RP11-98J23.1, DDX11L16, RP11-520B13.8, RP11-609L3.2, RP11-159H10.4, DDX3P1, CTC-490E21.13, GPS2P2, RP11-209D20.2, NANOGP2, OGG1, TIMM8AP1, MARCHF10, MS4A12, KRT18P55, AC018641.7, C6orf58, RHEBP3, AC007322.1, RPS12P5, MS4A4E, KRT8P45,
ERLN, KRTAP5-7, RP11-157L3.3, RP11-553L6.3, OR4D1, RP11-329N22.2, DCAF4, CH507-152C13.4, RAB41, RP1-39G22.4, IGHV3-79, TBX10, PRLHR, FANCA, UGT1A13P, RP11-433C9.3, AC008074.5, CGB3, RP11-182I10.2, FAUP1, OR13D1, PRDX2P3, GAPDHP42, PHGR1, PRMT1P1

Transcription factor: EMX1 (empty spiracles homeobox 1)
